# CpxR iModulon

Organism: Escherichia coli K-12 MG1655
Source: iModulonDB, dataset precise815
Method: independent component analysis of an RNA expression compendium
Expression variance explained: 0.25%

Member genes:
- cueO (b0123): cuprous oxidase/multicopper oxidase with role in copper homeostasis [Secondary metabolites biosynthesis, transport, and catabolism]
- yagU (b0287): inner membrane protein that contributes to acid resistance [Function unknown]
- maa (b0459): maltose O-acetyltransferase [Function unknown]
- hha (b0460): hemolysin expression modulating protein [Transcription]
- tomB (b0461): protein that modulates Hha toxicity [Replication, recombination and repair]
- copA (b0484): Cu(+) exporting P-type ATPase [Inorganic ion transport and metabolism]
- ybbA (b0495): putative ABC transporter ATP-binding protein YbbA [Inorganic ion transport and metabolism]
- ybbP (b0496): putative ABC transporter membrane subunit YbbP [Secondary metabolites biosynthesis, transport, and catabolism]
- cusR (b0571): DNA-binding transcriptional activator CusR [Transcription]
- yliI (b0837): aldose sugar dehydrogenase YliI [Carbohydrate transport and metabolism]
- dacC (b0839): D-alanyl-D-alanine carboxypeptidase DacC [Cell wall/membrane/envelope biogenesis]
- tusE (b0969): sulfur transfer protein TusE [Translation, ribosomal structure and biogenesis]
- yccA (b0970): modulator of FtsH protease [Function unknown]
- efeU (b4490): inactive ferrous iron permease EfeU, N-terminal fragment
- ldtC (b1113): L,D-transpeptidase YcfS [Cell wall/membrane/envelope biogenesis]
- ychH (b1205): stress-induced protein [Function unknown]
- chaA (b1216): Na(+)/K(+):H(+) antiporter ChaA [Inorganic ion transport and metabolism]
- yncJ (b1436): protein YncJ [Function unknown]
- dgcZ (b1535): diguanylate cyclase DgcZ [Signal transduction mechanisms]
- ynfD (b1586): DUF1161 domain-containing protein YnfD [Function unknown]
- mdtI (b1599): multidrug/spermidine efflux pump membrane subunit MdtI [Inorganic ion transport and metabolism]
- mdtJ (b1600): multidrug/spermidine efflux pump membrane subunit MdtJ [Inorganic ion transport and metabolism]
- tqsA (b1601): autoinducer 2 exporter [Signal transduction mechanisms]
- mepH (b1655): peptidoglycan DD-endopeptidase MepH [Cell wall/membrane/envelope biogenesis]
- spy (b1743): ATP-independent periplasmic chaperone [Cell motility]
- sdaA (b1814): L-serine deaminase I [Amino acid transport and metabolism]
- yoaE (b1816): putative inner membrane protein [Inorganic ion transport and metabolism]
- yoaL (b4751): protein YoaL
- htpX (b1829): zinc dependent endoprotease [Post-translational modification, protein turnover,and chaperones]
- yobB (b1843): putative carbon-nitrogen hydrolase family protein YobB [Function unknown]
- yebE (b1846): conserved inner membrane protein YebE [Function unknown]
- ftnB (b1902): putative ferritin-like protein [Inorganic ion transport and metabolism]
- hprR (b1969): DNA-binding transcriptional dual regulator HprR [Transcription]
- raiA (b2597): stationary phase translation inhibitor and ribosome stability factor [Translation, ribosomal structure and biogenesis]
- yqaE (b2666): Pmp3 family protein [Function unknown]
- ygiB (b3037): DUF1190 domain-containing protein YgiB [Function unknown]
- ygiC (b3038): putative enzyme with ATPase activity [Amino acid transport and metabolism]
- alx (b3088): putative membrane-bound redox modulator Alx [Inorganic ion transport and metabolism]
- yqjA (b3095): DedA family protein YqjA [Function unknown]
- mzrA (b3096): modulator protein MzrA [Function unknown]
- ppiA (b3363): peptidyl-prolyl cis-trans isomerase A [Post-translational modification, protein turnover,and chaperones]
- rpoH (b3461): RNA polymerase, sigma 32 (sigma H) factor [Transcription]
- srkA (b3859): stress response kinase A [Nucleotide transport and metabolism]
- dsbA (b3860): thiol:disulfide oxidoreductase DsbA [Post-translational modification, protein turnover,and chaperones]
- cpxP (b4484): periplasmic protein CpxP [Cell motility]
- mutL (b4170): DNA mismatch repair protein MutL [Replication, recombination and repair]
- miaA (b4171): tRNA dimethylallyltransferase [Translation, ribosomal structure and biogenesis]
- yjfN (b4188): protease activator [Function unknown]
- fimE (b4313): regulator for fimA [Transcription]
- slt (b4392): soluble lytic murein transglycosylase [Cell wall/membrane/envelope biogenesis]

Regulator: CpxR
Category: Membrane Homeostasis
Overlap with the known regulon: precision 34%, recall 35%
